Gene set: PLASMA OMEGA-3 POLYUNSATURATED FATTY ACID LEVELS (DOCOSAPENTAENOIC ACID)
Species: Homo sapiens
Database: Enrichr library GWAS Catalog 2025
Set type: genes mapped to variants associated with a trait
Resource: https://www.ebi.ac.uk/gwas

Genes (19):
- AGPAT3 (1-acylglycerol-3-phosphate O-acyltransferase 3)
- BEST1 (bestrophin 1)
- DAGLA (diacylglycerol lipase alpha)
- ELOVL2 (ELOVL fatty acid elongase 2)
- FADS1 (fatty acid desaturase 1)
- FADS2 (fatty acid desaturase 2)
- FADS3 (fatty acid desaturase 3)
- FEN1 (flap structure-specific endonuclease 1)
- FOXG1 (forkhead box G1)
- FTH1 (ferritin heavy chain 1)
- GCKR (glucokinase regulator)
- INCENP (inner centromere protein)
- MYRF (myelin regulatory factor)
- RAB3IL1 (RAB3A interacting protein like 1)
- SLC10A2 (solute carrier family 10 member 2)
- STIM2 (stromal interaction molecule 2)
- SYCP2L (synaptonemal complex protein 2 like)
- TMEM258 (transmembrane protein 258)
- TNXB (tenascin XB)
